farnesyl diphosphate kinase activity
Sus scrofa, Gene Ontology annotations

Catalysis of the reaction: 2-trans,6-trans-farnesyl diphosphate + ATP = 2-trans,6-trans-farnesyl triphosphate + ADP.

Identifier: GO:0047887
Synonyms: farnesyl-diphosphate kinase activity
Parent terms: is a kinase activity; is a phosphotransferase activity, phosphate group as acceptor
Aspect: molecular function
Evidence codes: IEA electronic annotation

Genes annotated directly (1):
- NME1 (NME/NM23 nucleoside diphosphate kinase 1): enables, IEA
